Organism: Danio rerio
Source: Alliance of Genome Resources curated wild-type expression
Aspect: zebrafish anatomy

Genes expressed here (4):
- bcl2a (BCL2 apoptosis regulator a): (Pharyngula:Prim-5, RT-PCR) PMID:17015828
- baxa (BCL2 associated X, apoptosis regulator a): (Pharyngula:Prim-5, RT-PCR) PMID:17015828
- bcl2l1 (BCL2 like 1): (Pharyngula:Prim-5, RT-PCR) PMID:17015828
- etv6 (ETS variant transcription factor 6): (Pharyngula:Prim-5, RT-PCR) PMID:17015828

Structure: immature B cell
An immature B cell is a precursor B cell that has the phenotype surface IgM-positive and surface IgD-negative, and have not undergone class immunoglobulin class switching or peripheral encounter with antigen and activation.
Identifier: ZFA:0009343
Synonyms: immature B lymphocyte; immature B-cell; immature B-lymphocyte; newly formed B Cell
Parent terms: is a precursor B cell
